GO term: pyroptotic cell death
Species: Mus musculus
Database: Gene Ontology annotations
Description: A inflammatory cell death process associated with the generation of pyrogenic mediators that result from the activation of gasdermins.
Identifier: GO:0141201
Parent terms: is a programmed cell death; is a pyroptotic inflammatory response
Child terms with annotated genes: cytotoxic T cell pyroptotic cell death (1)
Aspect: biological process
Evidence codes: IBA biological aspect of ancestor; IDA direct assay; ISO sequence orthology

Genes annotated directly (4):
- Casp4 (caspase 4, apoptosis-related cysteine peptidase): involved in, IDA PMID:38632402
- Gsdmd (gasdermin D): acts upstream of or within, ISO | involved in, IDA PMID:27339137; IDA PMID:27383986; IDA PMID:38632402; ISO
- Gsdme (gasdermin E): acts upstream of or within, ISO | involved in, IBA; ISO
- Ninj1 (ninjurin 1): involved in, IDA PMID:36468682; IDA PMID:37196676; IDA PMID:37198476; IBA; 1 more

Genes annotated directly: acts upstream of or within, ISO (10):
Zdhhc5, Dpp8, Gzmb, Dpp9, Gzmc, Casp1, Nlrp1a, Aim2, Prf1, Zdhhc9

Further genes annotated to more specific terms (1):
Gzma
